# glycolipid transport

Organism: Sus scrofa
Source: Gene Ontology annotations
Aspect: biological process
Evidence codes: IEA electronic annotation

The directed movement of glycolipids, compounds containing (usually) 1-4 linked monosaccharide residues joined by a glycosyl linkage to a lipid, into, out of or within a cell, or between cells, by means of some agent such as a transporter or pore.

Genes annotated directly: involved in, IEA (4):
- ARF1 (ADP ribosylation factor 1)
- CLN3 (CLN3 lysosomal/endosomal transmembrane protein, battenin)
- GLTP (glycolipid transfer protein)
- PLEKHA8 (pleckstrin homology domain containing A8)

Further genes annotated to more specific terms (2):
- PSAP (prosaposin)
- RFT1 (RFT1 homolog)

Identifier: GO:0046836
Parent terms: is a lipid transport; is a carbohydrate derivative transport
Child terms with annotated genes: glycolipid translocation (1); ganglioside GM1 transport to membrane (1)
